# pancreatic adenocarcinoma

Organism: Caenorhabditis elegans
Source: Alliance of Genome Resources disease annotations
Evidence codes: IEA electronic annotation

A pancreatic carcinoma that derives from epithelial cells of glandular origin.

Associated genes (12):
- mpk-1 (Mitogen-activated protein kinase mpk-1): marker via orthology, IEA based on MAPK1 (Hsa)
- lin-45 (Raf homolog serine/threonine-protein kinase): implicated via orthology, IEA based on RAF1 (Hsa)
- jnk-1 (Stress-activated protein kinase jnk-1): implicated via orthology, IEA based on MAPK9 (Hsa); IEA based on MAPK10 (Hsa) | marker via orthology, IEA based on MAPK8 (Hsa)
- cdk-4 (Cyclin-dependent kinase 4 homolog): implicated via orthology, IEA based on CDK4 (Hsa), CDK6 (Hsa)
- mek-2 (Dual specificity mitogen-activated protein kinase kinase mek-2): marker via orthology, IEA based on MAP2K1 (Hsa) | implicated via orthology, IEA based on MAP2K1 (Hsa)
- tag-68 (Mothers against decapentaplegic homolog): implicated via orthology, IEA based on SMAD7 (Hsa)
- rac-2 (Ras-related protein rac-2): implicated via orthology, IEA based on RAC1 (Hsa)
- cyd-1 (G1/S-specific cyclin-D): marker via orthology, IEA based on CCND1 (Hsa)
- akt-1 (Serine/threonine-protein kinase akt-1): marker via orthology, IEA based on AKT3 (Hsa)
- akt-2 (Serine/threonine-protein kinase akt-2): marker via orthology, IEA based on AKT3 (Hsa)
- rlbp-1 (Rho-GAP domain-containing protein): implicated via orthology, IEA based on RALBP1 (Hsa)
- ral-1 (small monomeric GTPase): implicated via orthology, IEA based on RALB (Hsa)

Further genes annotated to more specific terms (26):
aap-1, age-1, crt-1, cye-1, daf-1, dep-1, F09B9.5, fubl-1, fubl-2, fubl-3, fubl-4, got-1.2, hsp-1, iff-1, iff-2, let-60, pld-1, sma-2, sma-4, sma-6, spe-54, src-1, src-2, txdc-12.1, txdc-12.2,
ZK1290.5

Identifier: DOID:4074
Synonyms: adenocarcinoma of the pancreas; pancreas adenocarcinoma
Parent terms: is a adenocarcinoma; is a pancreatic carcinoma
Child terms with annotated genes: pancreatic ductal adenocarcinoma (28); pancreatic acinar cell adenocarcinoma (3)
